Disease: stiff skin syndrome
Species: Mus musculus
Database: Alliance of Genome Resources disease annotations
Description: A skin disease characterized by hard, thick skin, usually over the entire body, limiting joint mobility and causing flexion contractures that has material basis in heterozygous mutation in the FBN1 gene on chromosome 15q21.1.
Identifier: DOID:0111561
Synonyms: SSKS
Parent terms: is a autosomal dominant disease; is a syndrome; is a Contracture; is a Genetic Skin Diseases
Evidence codes: IEA electronic annotation

Associated genes (1):
- Fbn1 (fibrillin 1): implicated via orthology, IEA based on FBN1 (Hsa)
